Organism: Macaca mulatta
Source: Gene Ontology annotations
Aspect: biological process
Evidence codes: IBA biological aspect of ancestor; IEA electronic annotation

Genes annotated directly (1):
- CHST15 (carbohydrate sulfotransferase 15): involved in, IBA; IEA

Further genes annotated to more specific terms (35):
A0A5F8A479, A0A5F8ATV9, AKR1B1, ALDOA, ALDOB, ALDOC, CRTC2, CRY1, ENO1, ENO2, ENO3, FBP1, FBP2, G6PC1, G6PC2, G6PC3, GAPDH, GOT1, GPI, LOC694593, LOC704249, MDH2, PC, PCK1, PCK2,
pgi, PGK1, PGK2, PPARGC1A, RBP4, SLC25A11, SLC25A13, SLC37A4, SORD, TPI1

GO term: hexose biosynthetic process
The chemical reactions and pathways resulting in the formation of hexose, any monosaccharide with a chain of six carbon atoms in the molecule.
Identifier: GO:0019319
Synonyms: hexose anabolism; hexose biosynthesis; hexose formation; hexose synthesis
Parent terms: is a hexose metabolic process; is a monosaccharide biosynthetic process
Child terms with annotated genes: gluconeogenesis (33); fructose biosynthetic process (2)
